Organism: Aspergillus nidulans FGSC A4
Source: Gene Ontology annotations
Aspect: cellular component
Evidence codes: IBA biological aspect of ancestor; IEA electronic annotation

Genes annotated directly (3):
- ANIA_03154 (protein rgdA): part of, IEA
- ANIA_06715 (putative APSES transcription factor (MbpA)): part of, IEA
- ANIA_08092 (uncharacterized protein): part of, IEA

Genes annotated directly: part of, IBA (7):
ANIA_04900 ANIA_07553 ANIA_08772 flbB hapX kapC rsmA

Further genes annotated to more specific terms (42):
ANIA_00083, ANIA_00138, ANIA_00154, ANIA_00292, ANIA_00794, ANIA_00816, ANIA_00989, ANIA_01353, ANIA_01494, ANIA_01538, ANIA_01645, ANIA_01668, ANIA_02211, ANIA_02769, ANIA_03907, ANIA_04283, ANIA_05375, ANIA_05405, ANIA_05498, ANIA_05569, ANIA_06166, ANIA_06217, ANIA_07015, ANIA_07559, ANIA_08201,
ANIA_08232, ANIA_09091, ANIA_09436, ANIA_10317, ANIA_11056, hapB, hapE, kin28, med6, med7, med8, nut1, rgr1, soh1, srb4, srb5, toa2

GO term: RNA polymerase II transcription regulator complex
A transcription factor complex that acts at a regulatory region of a gene transcribed by RNA polymerase II.
Identifier: GO:0090575
Parent terms: is a transcription regulator complex; is a nuclear protein-containing complex
Child terms with annotated genes: transcription factor TFIIH core complex (5); transcription factor TFIID complex (16); transcription factor TFIIA complex (2); transcription factor TFIIE complex (2); transcription factor TFIIF complex (2); transcription factor TFIIH holo complex (10); CCAAT-binding factor complex (2); MBF transcription complex (4); core mediator complex (9); transcription factor TFIIK complex (2)
